# glycerol metabolic process

Organism: Candida albicans SC5314
Source: Gene Ontology annotations
Aspect: biological process
Evidence codes: IBA biological aspect of ancestor; IEA electronic annotation; IMP mutant phenotype

The chemical reactions and pathways involving glycerol, 1,2,3-propanetriol, a sweet, hygroscopic, viscous liquid, widely distributed in nature as a constituent of many lipids.

Genes annotated directly (3):
- DAK2 (dihydroxyacetone kinase): acts upstream of or within, IEA
- GUT1 (glycerol kinase): involved in, IBA
- RHR2 (glycerol-1-phosphatase): acts upstream of or within, IMP PMID:15796987

Further genes annotated to more specific terms (2):
GPD1, TPI1

Identifier: GO:0006071
Synonyms: glycerol metabolism
Parent terms: is a carbohydrate metabolic process; is a polyol metabolic process
Child terms with annotated genes: glycerol biosynthetic process (2); glycerol catabolic process (2)
